Organism: Homo sapiens
Source: Probes & Drugs

Targets (5):
- GRIA1 (glutamate ionotropic receptor AMPA type subunit 1): allosteric modulator
- GRIA2 (glutamate ionotropic receptor AMPA type subunit 2): allosteric modulator
- GRIA3 (glutamate ionotropic receptor AMPA type subunit 3): biochemical pActivity 4.02
- GRIA4 (glutamate ionotropic receptor AMPA type subunit 4): biochemical pActivity 4.02
- HPGD (15-hydroxyprostaglandin dehydrogenase): biochemical pActivity 7.0

Compound: CX516
